Phenotype: striated muscle morphology variant
Species: Caenorhabditis elegans
Database: WormBase phenotype annotations
Description: Any variation in the morphological appearance of the striated muscle compared to control animals.
Identifier: WBPhenotype:0000924
Parent terms: is a muscle cell morphology variant
Child terms with annotated genes: body wall muscle morphology variant (280)

Genes whose perturbation gives this phenotype (2):
- elp-1 (Echinoderm microtubule-associated protein-like elp-1;HELP domain-containing protein): (RNAi) WBPaper00034698
- phm-3: (allele) WB:WBVar00000021

Further genes annotated to more specific terms (279):
ebax-1, unc-5, ifa-3, vab-10, tln-1, egl-20, unc-46, cpna-1, exc-14, tbce-1, arx-4, inx-15, hlh-1, zyx-1, cst-2, swsn-7, unc-43, pat-4, unc-85, ric-7, C10E2.2, Y1A5A.1, mei-1, pat-11, C43E11.9,
lron-12, mtm-3, ZK1236.12, T10B11.8, tre-1, C47B2.2, unc-130, unc-84, unc-27, T27E9.2, unc-78, hgap-2, rho-1, pals-22, ztf-8, tra-3, act-3, smn-1, spv-1, lim-9, gldi-9, chp-1, erm-1, unc-40, clp-1,
egl-3, T10B11.6, met-2, itr-1, pqn-59, phaf-1, C53B4.3, pigo-1, unc-112, tpi-1, C50F2.4, sacm-1L, unc-45, F32B5.7, mpk-1, unc-32, ufbp-1, his-37, bltp-3B, lgg-3, F22B5.10, R119.3, goa-1, bre-1, ZC487.1,
deb-1, cua-1, F20D6.10, unc-95, eftu-2, akt-1, sdz-4, T14A8.2, unc-61, prmt-1, rha-2, pmk-3, ZK593.11, lev-10, ppk-1, clp-4, F48E3.9, fbxl-1, mag-1, asd-2, ptpn-22, gst-40, plc-3, tomm-7, unc-29,
mup-2, unc-98, eat-18, unc-89, wip-1, haf-2, inso-1, vps-33.1, azyx-1, pat-6, sup-12, clc-3, mup-4, ifa-1, K05F1.14, bar-1, T25G3.3, fln-2, unc-54, unc-62, nobh-1, pad-2, mir-356.1, asps-1, unc-94,
unc-120, sca-1, cuc-1, scc-2, pxl-1, R02F2.7, ina-1, daf-2, cyk-1, glb-10, mel-26, fat-3, mdh-2, unc-96, epi-1, ztf-17, pcbd-1, myo-3, ttr-35, F53E2.2, cutc-1, sqt-3, ptp-1, gst-12, tns-1,
unc-23, unc-82, rbm-26, C27H6.9, kin-10, mir-356.2, D2030.3, daf-41, hgo-1, Y105C5A.1268, rbm-34, atg-16.2, F52A8.1, let-75, dyn-1, nhr-40, tlf-1, pyk-2, mbd-2, pat-9, aman-1, egl-19, repo-1, unc-60, glb-18,
unc-105, ttr-6, unc-97, elt-6, sec-24.2, ndus-8, unc-59, tbc-7, cysl-1, vpr-1, unc-103, nstp-10, arf-1, let-60, unc-15, unc-26, crt-1, unc-49, egl-27, unc-71, gap-2, lin-29, trpp-11, eat-6, ahsa-1,
W04C9.4, mpst-1, unc-90, act-2, F20D12.7, top-1, ttr-36, abi-1, daf-16, pat-2, tnt-3, lmn-1, atn-1, fbxa-114, dgk-2, nssp-4, pfn-3, unc-22, dep-1, T09A5.5, acs-20, lect-2, mon-2, nsf-1, rmd-2,
cnt-1, C33D9.13, vps-32.1, unc-52, lev-11, vps-11, K11D9.5, pab-1, dim-1, cdc-42, F47F2.1, C05D9.3, ttll-12, F42C5.9, clp-6, slc-5A12, sma-1, sur-2, F32F2.4, sem-5, rol-3, fem-2, unc-73, ehbp-1, clp-7,
C29F5.8, cul-3, rab-8, cdc-6, cst-1, tbx-8, crml-1, hpo-28, F46F11.1, K05F1.13, sdn-1, act-1, emb-9, pat-12, C06A5.13, fhod-1, ZC395.4, nmy-2, daf-18, pat-3, sti-1, apy-1, F22F7.7, unc-87, W04A8.4,
vav-1, uig-1, sod-1, D1007.4
